Multidrug resistance-associated protein 1 (ABCC1)
Therapeutic Target Database, successful target

Gene: ABCC1
Synonyms: MRP1; MRP; Leukotriene C(4) transporter; LTC4 transporter; ATP-binding cassette sub-family C member 1
Class: ABC transporter
EC number: EC 7.6.2.2
Function: Mediates ATP-dependent transport of glutathione and glutathione conjugates, leukotriene C4, estradiol-17-beta-o-glucuronide, methotrexate, antiviral drugs and other xenobiotics. Confers resistance to anticancer drugs. Hydrolyzes ATP with low efficiency. Mediates export of organic anions and drugs from the cytoplasm.

Drugs by highest clinical status
Approved: Sulfinpyrazone (modulator); Benzbromarone (stimulator)
Investigative: Pyrrolopyrimidine (inhibitor); XR-9456 (inhibitor); XR-9504 (inhibitor); XR-9544 (inhibitor); XR-9577 (inhibitor)
